positive regulation of nervous system development (GO:0051962)
Caenorhabditis elegans, WormEnrichr library GO Biological Process GeneRIF Predicted zscore

Set type: genes predicted for the term from their co-expression with genes already linked to it

Genes (200):
aat-5, abts-3, aex-3, amt-3, arcp-1, atln-2, B0198.3, bam-2, bug-1, C03H5.6, C26D10.6, C34F6.10, cab-1, cal-4, camt-1, ccb-1, cccp-1, cdh-1, cdka-1, ceh-18, cest-19, cfi-1, cha-1, ckr-2, cla-1,
clh-2, clip-1, cmk-1, cpna-5, daf-5, dgk-1, dgk-3, dgk-5, DH11.5, dlk-1, dmsr-1, dmsr-8, dop-1, dop-2, dop-5, dyc-1, dyn-1, eat-4, egl-10, egl-19, egl-2, egl-8, exp-2, F10E7.9, F21D12.3,
F28E10.1, F32B5.7, F54G2.1, fmil-1, frm-3, frm-8, gar-1, gar-2, gbb-1, gbb-2, gfrl-1, glb-24, glb-25, glc-3, gpa-7, gpcp-1, grk-2, H10E21.5, H11E01.3, hda-4, hif-1, ida-1, ilcr-1, inx-1, jac-1,
jip-1, jnk-1, jph-1, K05F1.6, kcc-2, kcnl-1, kin-1, kin-2, klp-4, kvs-3, lad-2, lec-3, lev-10, lfi-1, lgc-39, lgc-56, lim-9, lin-14, lin-2, madd-4, marc-5, max-1, mca-3, mec-1, mfsd-6,
mgl-2, mgl-3, mig-39, mpz-1, nca-2, ncs-2, ncx-4, nep-11, nep-2, nep-21, nep-26, nhr-1, npr-2, nrsn-1, nrx-1, olrn-1, pde-1, pde-4, pde-6, pdfr-1, pghm-1, pitp-1, plc-1, pll-1, plx-2,
prhg-1, ptl-1, ptp-1, ptp-3, qui-1, rab-3, rbf-1, rgs-6, rhgf-1, rimb-1, rpm-1, rpy-1, sad-1, saeg-1, seb-3, shl-1, sipa-1, slo-1, slo-2, sma-9, sul-2, syd-1, syg-1, T12A7.2, T13H5.1,
T23F2.2, T28D6.4, T28D6.5, tag-180, tax-6, tba-5, tbc-16, tmc-1, tom-1, tpa-1, trk-1, trp-2, twk-2, twk-39, ubc-17, unc-1, unc-10, unc-103, unc-104, unc-13, unc-14, unc-16, unc-18, unc-2, unc-31,
unc-36, unc-41, unc-43, unc-44, unc-49, unc-53, unc-58, unc-64, unc-7, unc-70, unc-73, unc-77, unc-79, unc-80, unc-9, VM106R.1, W05H12.1, xbx-5, Y47A7.2, Y54G2A.26, Y64G10A.7, ZC581.9, zfh-2, ZK265.7, zoo-1
